Organism: Homo sapiens
Source: miEAA, miRTarBase mature

microRNAs (47):
- hsa-miR-17-5p
- hsa-miR-520c-3p
- hsa-miR-520d-3p
- hsa-miR-526b-3p
- hsa-miR-302e
- hsa-miR-20b-5p
- hsa-miR-5589-5p
- hsa-miR-106b-5p
- hsa-miR-4707-3p
- hsa-miR-373-3p
- hsa-miR-4793-3p
- hsa-miR-324-3p
- hsa-miR-512-3p
- hsa-miR-18a-3p
- hsa-miR-6778-3p
- hsa-miR-1234-3p
- hsa-miR-520g-3p
- hsa-miR-150-5p
- hsa-miR-186-3p
- hsa-miR-5186
- hsa-miR-302d-3p
- hsa-miR-520h
- hsa-miR-520e-3p
- hsa-miR-764
- hsa-miR-7107-5p
- hsa-miR-4691-3p
- hsa-miR-520a-3p
- hsa-miR-508-5p
- hsa-miR-93-5p
- hsa-miR-449b-3p
- hsa-miR-3934-5p
- hsa-miR-372-3p
- hsa-miR-7703
- hsa-miR-106a-5p
- hsa-miR-1913
- hsa-miR-125a-3p
- hsa-miR-302a-3p
- hsa-miR-5089-5p
- hsa-miR-20a-5p
- hsa-miR-4731-5p
- hsa-miR-619-5p
- hsa-miR-519d-3p
- hsa-miR-520b-3p
- hsa-miR-4252
- hsa-miR-302b-3p
- hsa-miR-6506-5p
- hsa-miR-302c-3p

microRNA set: MFSD2A
